GOMF_LIPASE_ACTIVATOR_ACTIVITY
Mus musculus, MSigDB 2026.2.Mm, GO molecular function

lipase activator activity

Exact source: GO:0060229

Members (31):
Gm2a, Src, Nsmaf, Arf4, Stx4a, Gngt1, Arhgap6, Pdgfra, Pdgfrb, Hras, Ccl5, Gpihbp1, Fyn, Arl1, Ccl3, Fabp4, Ccl12, Apoa5, Pdpk1, Plaa, Arf1, Ccl11, Gnb1, Dlc1, Apoc2,
Lck, Ccl8, Abhd5, Apoh, Btk, Casp3
